Set: HP_DISTAL_RENAL_TUBULAR_ACIDOSIS
Species: Homo sapiens
Database: MSigDB 2026.2.Hs, Human Phenotype Ontology
Description: Distal renal tubular acidosis. A type of renal tubular acidosis characterized by a failure of acid secretion by the alpha intercalated cells of the cortical collecting duct of the distal nephron. The urine cannot be acidified below a pH of 5.3, associated with acidemia and hypokalemia. [https://orcid.org/0000-0002-0736-9199]
Exact source: HP:0008341

Members (7):
CA2, ATP6V1B1, CLDN16, ATP6V0A4, GATA3, HNF1B, SLC4A1
